Transcription factor: PRDM10 (PR/SET domain 10)
Species: Homo sapiens
Database: TransmiR v3, ChIP-seq

Level 1: binding at a predicted promoter (335):
hsa-mir-6068, hsa-mir-554, hsa-mir-1302-5, hsa-mir-5580, hsa-mir-3686, hsa-mir-1301, hsa-mir-5004, hsa-mir-548f-3, hsa-mir-425, hsa-mir-152, hsa-mir-6859-2, hsa-mir-4435-2, hsa-mir-617, hsa-mir-3139, hsa-mir-6720, hsa-mir-4486, hsa-mir-548o, hsa-mir-6892, hsa-mir-6736, hsa-mir-618, hsa-mir-6779, hsa-mir-140, hsa-mir-1258, hsa-mir-129-2, hsa-mir-559,
hsa-mir-605, hsa-mir-942, hsa-mir-10397, hsa-mir-4724, hsa-mir-6817, hsa-mir-8072, hsa-mir-6856, hsa-mir-99a, hsa-mir-6730, hsa-mir-12132, hsa-mir-130a, hsa-mir-4687, hsa-mir-4746, hsa-mir-4500, hsa-mir-12127, hsa-mir-616, hsa-mir-3150b, hsa-mir-629, hsa-mir-107, hsa-mir-4703, hsa-mir-626, hsa-mir-7159, hsa-mir-6865, hsa-mir-6129, hsa-mir-5707,
hsa-mir-3913-1, hsa-mir-1302-10, hsa-mir-6768, hsa-mir-26b, hsa-mir-1276, hsa-mir-7845, hsa-mir-7161, hsa-mir-6716, hsa-mir-642a, hsa-mir-4634, hsa-mir-6807, hsa-mir-151a, hsa-mir-4728, hsa-mir-548aa-2, hsa-mir-27b, hsa-mir-3919, hsa-mir-486-1, hsa-mir-3122, hsa-mir-6073, hsa-let-7d, hsa-mir-4737, hsa-mir-3188, hsa-mir-563, hsa-mir-7108, hsa-mir-7704,
hsa-mir-3675, hsa-mir-6744, hsa-mir-3960, hsa-mir-4520-2, hsa-mir-6529, hsa-mir-3661, hsa-mir-621, hsa-mir-1183, hsa-mir-4666a, hsa-mir-2276, hsa-mir-1538, hsa-mir-595, hsa-mir-371b, hsa-let-7a-1, hsa-mir-4697, hsa-mir-1182, hsa-mir-6778, hsa-mir-5682, hsa-mir-6883, hsa-mir-4474, hsa-mir-3175, hsa-mir-8059, hsa-mir-4637, hsa-mir-671, hsa-mir-3658,
hsa-mir-7152, hsa-mir-197, hsa-mir-3692, hsa-mir-548f-5, hsa-mir-6790, hsa-mir-4748, hsa-mir-3928, hsa-mir-9986, hsa-mir-1257, hsa-mir-384, hsa-mir-8076, hsa-mir-1285-2, hsa-mir-634, hsa-mir-624, hsa-mir-6757, hsa-mir-325, hsa-mir-4522, hsa-mir-22, hsa-mir-6749, hsa-mir-5708, hsa-mir-3193, hsa-mir-551b, hsa-mir-8075, hsa-mir-1181, hsa-mir-4743,
hsa-mir-1231, hsa-mir-1250, hsa-mir-4503, hsa-mir-6721, hsa-mir-4768, hsa-mir-4498, hsa-mir-3529, hsa-mir-606, hsa-mir-12136, hsa-mir-548an, hsa-mir-658, hsa-mir-568, hsa-mir-6782, hsa-mir-6077, hsa-mir-340, hsa-mir-4516, hsa-mir-4660, hsa-mir-4688, hsa-mir-607, hsa-mir-6796, hsa-mir-3185, hsa-mir-6775, hsa-mir-3178, hsa-mir-320e, hsa-mir-5197,
hsa-mir-6799, hsa-mir-5693, hsa-mir-5703, hsa-mir-5706, hsa-mir-24-1, hsa-mir-3714, hsa-mir-339, hsa-mir-5192, hsa-mir-153-2, hsa-mir-608, hsa-mir-4258, hsa-mir-5581, hsa-mir-611, hsa-mir-10a, hsa-mir-4640, hsa-mir-10394, hsa-mir-6750, hsa-mir-7114, hsa-mir-146b, hsa-mir-6717, hsa-mir-4799, hsa-mir-6794, hsa-mir-760, hsa-mir-3162, hsa-mir-4509-1,
hsa-mir-195, hsa-mir-6789, hsa-mir-620, hsa-mir-8057, hsa-mir-1199, hsa-mir-3145, hsa-mir-4496, hsa-mir-3915, hsa-mir-3184, hsa-mir-3199-2, hsa-mir-2117, hsa-mir-1271, hsa-mir-1293, hsa-mir-7156, hsa-mir-7973-1, hsa-mir-181c, hsa-mir-4784, hsa-mir-3200, hsa-mir-497, hsa-mir-6776, hsa-mir-6784, hsa-let-7c, hsa-mir-3614, hsa-mir-1302-3, hsa-mir-6823,
hsa-mir-4473, hsa-mir-4690, hsa-mir-103a-2, hsa-mir-7846, hsa-mir-5190, hsa-mir-153-1, hsa-mir-3616, hsa-mir-7-1, hsa-mir-1237, hsa-mir-491, hsa-mir-1284, hsa-mir-943, hsa-mir-190b, hsa-mir-639, hsa-mir-548ac, hsa-mir-3680-2, hsa-mir-1343, hsa-mir-6885, hsa-mir-5586, hsa-mir-4292, hsa-mir-7109, hsa-mir-4751, hsa-mir-4753, hsa-mir-125b-2, hsa-mir-2110,
hsa-mir-4683, hsa-mir-483, hsa-mir-6515, hsa-let-7f-1, hsa-mir-4633, hsa-mir-5191, hsa-mir-670, hsa-mir-1244-1, hsa-mir-12118, hsa-mir-4678, hsa-mir-711, hsa-mir-335, hsa-mir-3646, hsa-mir-1180, hsa-mir-5704, hsa-mir-6745, hsa-mir-3116-1, hsa-mir-3199-1, hsa-mir-4757, hsa-mir-9851, hsa-mir-4442, hsa-mir-7162, hsa-mir-7-3, hsa-mir-12115, hsa-mir-4526,
hsa-mir-1843, hsa-mir-2861, hsa-mir-3180-3, hsa-mir-4632, hsa-mir-6081, hsa-mir-3940, hsa-mir-6772, hsa-mir-5696, hsa-mir-5692c-2, hsa-mir-4716, hsa-mir-338, hsa-mir-9898, hsa-mir-6753, hsa-mir-5194, hsa-mir-422a, hsa-mir-4698, hsa-mir-6876, hsa-mir-6864, hsa-mir-4437, hsa-mir-12122, hsa-mir-922, hsa-mir-5093, hsa-mir-101-2, hsa-mir-4680, hsa-mir-5584,
hsa-mir-196a-1, hsa-mir-4734, hsa-mir-5187, hsa-mir-4733, hsa-mir-3921, hsa-mir-548al, hsa-mir-12119, hsa-mir-4726, hsa-mir-5690, hsa-mir-1262, hsa-mir-4706, hsa-mir-330, hsa-mir-583, hsa-mir-5088, hsa-mir-548j, hsa-mir-640, hsa-mir-4638, hsa-mir-3180-4, hsa-mir-3913-2, hsa-mir-4676, hsa-mir-1281, hsa-mir-4254, hsa-mir-10395, hsa-mir-564, hsa-mir-181d,
hsa-mir-4696, hsa-mir-361, hsa-mir-642b, hsa-mir-6842, hsa-mir-191, hsa-mir-1227, hsa-mir-4729, hsa-mir-6793, hsa-mir-3117, hsa-mir-3183, hsa-mir-23b, hsa-mir-1305, hsa-mir-1470, hsa-mir-5787, hsa-mir-10522, hsa-mir-638, hsa-mir-6513, hsa-mir-548aw, hsa-mir-550a-2, hsa-mir-8089, hsa-mir-661, hsa-mir-657, hsa-mir-3194, hsa-mir-12128, hsa-mir-6773,
hsa-mir-3134, hsa-mir-12135, hsa-mir-6810, hsa-mir-4754, hsa-mir-6165, hsa-mir-3942, hsa-mir-548n, hsa-mir-3148, hsa-mir-615, hsa-mir-6829

Level 2: binding at a promoter supported by high-throughput data (327):
hsa-mir-1273h, hsa-mir-324, hsa-mir-941-1, hsa-mir-4453, hsa-mir-3137, hsa-mir-4434, hsa-mir-4642, hsa-mir-6812, hsa-mir-5697, hsa-mir-1290, hsa-mir-6741, hsa-mir-6751, hsa-mir-6877, hsa-mir-6738, hsa-mir-6825, hsa-mir-7703, hsa-mir-941-4, hsa-mir-561, hsa-mir-4793, hsa-mir-1539, hsa-mir-4781, hsa-mir-10b, hsa-mir-30e, hsa-mir-3691, hsa-mir-6844,
hsa-mir-5010, hsa-mir-580, hsa-mir-582, hsa-mir-4700, hsa-mir-4438, hsa-mir-4457, hsa-mir-6783, hsa-mir-106b, hsa-mir-4506, hsa-mir-4667, hsa-mir-101-1, hsa-mir-4435-1, hsa-mir-4504, hsa-let-7e, hsa-mir-1303, hsa-mir-3607, hsa-mir-6512, hsa-mir-4744, hsa-mir-4765, hsa-mir-4796, hsa-mir-6511b-2, hsa-mir-636, hsa-mir-6861, hsa-mir-3150a, hsa-mir-7110,
hsa-mir-375, hsa-mir-3115, hsa-mir-3136, hsa-mir-604, hsa-mir-4779, hsa-mir-941-3, hsa-mir-504, hsa-mir-652, hsa-mir-1268b, hsa-let-7i, hsa-mir-3140, hsa-mir-5009, hsa-mir-6827, hsa-mir-3179-4, hsa-mir-3611, hsa-mir-3173, hsa-mir-6726, hsa-mir-181b-2, hsa-mir-1294, hsa-mir-4755, hsa-mir-5047, hsa-mir-4641, hsa-mir-1285-1, hsa-mir-558, hsa-mir-3119-2,
hsa-mir-555, hsa-mir-6770-3, hsa-mir-8086, hsa-mir-4427, hsa-mir-6780b, hsa-mir-659, hsa-mir-30c-1, hsa-mir-3666, hsa-mir-3684, hsa-mir-6804, hsa-mir-4470, hsa-mir-941-2, hsa-mir-4517, hsa-mir-6809, hsa-mir-6806, hsa-mir-6754, hsa-mir-6505, hsa-mir-4511, hsa-mir-1278, hsa-mir-6766, hsa-mir-3160-1, hsa-mir-6759, hsa-mir-3177, hsa-mir-3922, hsa-mir-641,
hsa-mir-6852, hsa-mir-320a, hsa-mir-6752, hsa-mir-1253, hsa-mir-1306, hsa-mir-1254-1, hsa-mir-3130-2, hsa-mir-548l, hsa-mir-6801, hsa-mir-1256, hsa-mir-6890, hsa-mir-8063, hsa-mir-5687, hsa-mir-1255b-2, hsa-mir-632, hsa-mir-4499, hsa-mir-138-1, hsa-mir-3198-2, hsa-mir-93, hsa-mir-3158-1, hsa-mir-6506, hsa-mir-766, hsa-mir-6132, hsa-mir-1288, hsa-mir-3978,
hsa-mir-454, hsa-mir-6878, hsa-mir-1914, hsa-mir-3189, hsa-mir-569, hsa-mir-664a, hsa-mir-1304, hsa-mir-1287, hsa-mir-6879, hsa-mir-6125, hsa-mir-192, hsa-mir-3680-1, hsa-mir-6769a, hsa-mir-484, hsa-mir-630, hsa-mir-4771-2, hsa-mir-548at, hsa-mir-1469, hsa-mir-301a, hsa-mir-3064, hsa-mir-6765, hsa-mir-4775, hsa-mir-586, hsa-mir-1292, hsa-mir-3912,
hsa-mir-1178, hsa-mir-4735, hsa-mir-625, hsa-mir-548a-3, hsa-mir-548e, hsa-mir-6791, hsa-mir-2909, hsa-mir-4485, hsa-mir-3662, hsa-mir-3152, hsa-mir-4665, hsa-mir-5089, hsa-mir-938, hsa-mir-6797, hsa-mir-6781, hsa-mir-648, hsa-mir-581, hsa-mir-3157, hsa-mir-4459, hsa-mir-6862-1, hsa-mir-4523, hsa-mir-4695, hsa-mir-762, hsa-mir-6833, hsa-mir-4639,
hsa-mir-25, hsa-mir-4750, hsa-mir-4651, hsa-mir-653, hsa-mir-5001, hsa-mir-6800, hsa-mir-6735, hsa-mir-6894, hsa-mir-3653, hsa-mir-3618, hsa-mir-6798, hsa-mir-423, hsa-mir-761, hsa-mir-6803, hsa-mir-186, hsa-mir-32, hsa-mir-4741, hsa-mir-7976, hsa-mir-6875, hsa-mir-578, hsa-mir-6734, hsa-mir-2278, hsa-mir-8077, hsa-mir-593, hsa-mir-4749,
hsa-mir-6818, hsa-mir-210, hsa-mir-4446, hsa-mir-3671, hsa-mir-194-2, hsa-mir-3679, hsa-mir-1296, hsa-mir-301b, hsa-mir-1243, hsa-mir-6824, hsa-mir-4677, hsa-mir-6854, hsa-mir-5091, hsa-mir-4655, hsa-mir-7111, hsa-mir-1228, hsa-mir-3146, hsa-mir-6832, hsa-mir-5582, hsa-mir-1302-11, hsa-mir-2467, hsa-mir-5588, hsa-mir-2355, hsa-mir-592, hsa-mir-6733,
hsa-mir-4782, hsa-mir-181a-2, hsa-mir-4804, hsa-mir-4329, hsa-mir-1307, hsa-mir-489, hsa-mir-1289-1, hsa-mir-4730, hsa-mir-885, hsa-mir-8082, hsa-mir-550a-1, hsa-mir-4727, hsa-mir-1226, hsa-mir-544b, hsa-mir-6516, hsa-mir-614, hsa-mir-3917, hsa-mir-941-5, hsa-mir-4707, hsa-mir-548u, hsa-mir-5094, hsa-mir-4315-1, hsa-mir-215, hsa-mir-4738, hsa-mir-99b,
hsa-mir-933, hsa-mir-4684, hsa-mir-6758, hsa-mir-194-1, hsa-mir-4512, hsa-mir-6802, hsa-mir-320b-2, hsa-mir-3651, hsa-mir-130b, hsa-mir-5006, hsa-mir-1236, hsa-mir-6761, hsa-mir-4777, hsa-mir-3192, hsa-mir-33a, hsa-mir-3165, hsa-mir-664b, hsa-mir-6866, hsa-mir-553, hsa-mir-644a, hsa-mir-1266, hsa-mir-6755, hsa-mir-4300, hsa-mir-3128, hsa-mir-125a,
hsa-mir-6837, hsa-mir-6851, hsa-mir-6895, hsa-mir-2277, hsa-mir-4451, hsa-mir-103a-1, hsa-mir-6859-3, hsa-mir-1282, hsa-mir-5702, hsa-mir-1277, hsa-mir-877, hsa-mir-4441, hsa-mir-6862-2, hsa-mir-4721, hsa-mir-21, hsa-mir-940, hsa-mir-6857, hsa-mir-3153, hsa-mir-3144, hsa-mir-4448, hsa-mir-3179-1, hsa-mir-769, hsa-mir-6853, hsa-mir-6840, hsa-mir-6728,
hsa-mir-1322, hsa-mir-548h-3, hsa-mir-378d-2, hsa-mir-647, hsa-mir-4720, hsa-mir-3121, hsa-mir-588, hsa-mir-4482, hsa-mir-7106, hsa-mir-548o-2, hsa-mir-6792, hsa-mir-591, hsa-mir-4489, hsa-mir-4785, hsa-mir-3125, hsa-mir-4315-2, hsa-mir-4663, hsa-mir-3677, hsa-mir-499a, hsa-mir-3652, hsa-mir-4672, hsa-mir-4646, hsa-mir-4306, hsa-mir-4263, hsa-mir-567,
hsa-mir-4797, hsa-mir-4440
